# increased hemoglobin content

Organism: Mus musculus (genes given as human orthologs)
Source: Harmonizome dataset MPO Gene-Phenotype Associations
Set type: phenotype
Association: gene-phenotype associations from phenotyping studies of knockout mice
Measurement: association by various assays depending on phenotype

increase in the total hemoglobin content in the circulating blood (Mammalian Phenotype Ontology, MP_0005564)

Genes (33):
- TET2 (tet methylcytosine dioxygenase 2)
- GRHL3 (grainyhead like transcription factor 3)
- TTLL1 (TTL family tubulin polyglutamylase complex subunit L1)
- TCF7 (transcription factor 7)
- HPSE (heparanase)
- DPY19L3 (dpy-19 like C-mannosyltransferase 3)
- CYP1A1 (cytochrome P450 family 1 subfamily A member 1)
- EPOR (erythropoietin receptor)
- NAGK (N-acetylglucosamine kinase)
- FAHD2B (fumarylacetoacetate hydrolase domain containing 2B)
- NR1D2 (nuclear receptor subfamily 1 group D member 2)
- TFR2 (transferrin receptor 2)
- RPRD1B (regulation of nuclear pre-mRNA domain containing 1B)
- MB (myoglobin)
- FES (FES proto-oncogene, tyrosine kinase)
- HMGB3 (high mobility group box 3)
- AGL (amylo-alpha-1,6-glucosidase and 4-alpha-glucanotransferase)
- RXFP2 (relaxin family peptide receptor 2)
- KDM8 (lysine demethylase 8 (putative))
- IFT20 (intraflagellar transport 20)
- AGTR1 (angiotensin II receptor type 1)
- KIT (KIT proto-oncogene, receptor tyrosine kinase)
- BBS5 (Bardet-Biedl syndrome 5)
- MINDY1 (MINDY lysine 48 deubiquitinase 1)
- VHL (von Hippel-Lindau tumor suppressor)
- YIPF1 (Yip1 domain family member 1)
- EGLN1 (egl-9 family hypoxia inducible factor 1)
- NPR3 (natriuretic peptide receptor 3)
- SLC40A1 (solute carrier family 40 member 1)
- NPTN (neuroplastin)
- CLEC10A (C-type lectin domain containing 10A)
- EPAS1 (endothelial PAS domain protein 1)
- DKK3 (dickkopf Wnt signaling pathway inhibitor 3)

Link: http://www.informatics.jax.org/searches/Phat.cgi?id=MP:0005564
